Organism: Homo sapiens
Source: Rat Genome Database disease ontology annotations
Evidence codes: IAGP association of genotype and phenotype

Genes annotated directly (1):
- PRKG2 (protein kinase cGMP-dependent 2): IAGP from ClinVar; IAGP from OMIM

Disease: Spondylometaphyseal Dysplasia Pagnamenta Type
Characterized by short stature and mild platyspondyly with no disproportion between the limbs. Caused by homozygous mutation in the PRKG2 gene on chromosome 4q21.
Identifier: DOID:9002830
Synonyms: SMDP
Parent terms: is a spondylometaphyseal dysplasia
